Phenylethyl resorcinol
Homo sapiens, Probes & Drugs

Targets (5):
- TYR (tyrosinase): cellular pActivity 4.62
- PPO4: biochemical pActivity 6.52
- PPO3: biochemical pActivity 6.52
- PPO2: biochemical pActivity 6.52
- PPO1: biochemical pActivity 7.0
